BCL11A (BCL11 transcription factor A)
Homo sapiens, ChEA3 tissue library, liver

Content: genes co-expressed with the factor in samples of this tissue

Co-expressed genes (300):
CNTRL, KCNQ5, CRYGD, RPL15P4, SPINK2, IGLL1, BEND4, FLT3, AC010731.6, RPL6P29, ETV6, GAPT, TESPA1, VPREB1, RBBP8P1, RP11-525E9.1, OR2L8, NRIP1, AC254944.1, CTD-2287O16.1, ATP8B4, RP11-262D11.2, POU4F3, SETP11, ARHGEF6,
CCDC171, HTR1F, PRSS57, CERKL, RP11-325O24.5, FGF16, MTND2P5, OR2L9P, OR2L3, RP11-615I2.3, OR2D2, CALN1, RFX7, MYB, CD34, KLHL6, LTV1P1, CYTL1, RP11-561N12.1, NKAIN2, ZNF521, CASP2, MRPS31P2, MTND5P15, RP11-757O6.7,
ELMO1, RPS3AP43, MTRNR2L10, RP11-551G24.2, TNFRSF13C, ZEB2, RP11-489M13.1, SELL, RP11-34P1.2, TRA2B, CTD-2576D5.2, ZNF711, GNA15, SINHCAFP1, KMT2A, CEP135, HSF5, RP11-113C12.8, USP17L7, RP11-777B9.1, RPL19P21, RP11-655M14.4, KB-1517D11.2, DOCK2, ADGRE2,
MSI2, RAG2, STARD9, ELAVL4, H2AC10P, AC018865.5, SNURFL, CDCA7, NRROS, EGFEM1P, STAP1, MLLT3, SLC8A3, RP11-343H5.4, SNX6P1, RP11-478B9.3, TASL, HSPD1P10, MTRNR2L11, XKR3, CDK6, AFF2, DNMT3A, SETP12, NPR3,
MEF2C, WDFY4, ZNF492, POU2F1, LMO2, CEP68, NCKAP1L, OR2AK2, STAT5A, DOCK8, IFNL4, ERG, RPL31, VAV3, OR2L5, TARBP1, ATP8A1, MYCBP2, CBFA2T3, TOP2B, MTAPP2, RP11-243J16.8, ZNF660, MGA, ARID1B,
ELOCP30, AP000662.9, ARHGAP15, CELF2, LRRC70, CBX5, EAF2, RPS11, EEF1E1-BLOC1S5, CD37, TFDP2, MTRNR2L8, RP11-767L7.1, SEPTIN6, SLC12A6, OR3B1P, ANGPT1, MDM4, FOXP1, PIK3CG, PHACTR1, ZNF680P1, TAOK3, RPS3A, DPPA4,
MAP4K2, MND1, CKAP2, KIF24, CTD-2576D5.3, CARD8, GAB3, P2RX1, FLI1, RPL7P17, RP11-62J1.3, CTC-432M15.3, LRBA, FIRRM, MCTP2, KDM3B, AC004893.10, SMARCC1, CRYGEP, NIPBL, ZNF121, CPAP, FAM13B, KAT7, GPATCH2L,
SENP5, CHST11, BRIP1, SMG1P3, CIITA, RSRC2, NAP1L1P2, FANCD2P2, FANCD2, ZBTB34, BRCA2, ANKRD36, KIF15, SMC2, PLCH1, ADAT2, HNRNPDP1, NDE1, PAN3, RABGAP1, MTF2, LCOR, GUCY1A1, TNRC6B, KAT6A,
HNRNPA1, ZNF850, H2BC7, INTS6L, PGAM1P10, MYOZ3, ADAM22, NOL4L, KNTC1, SSBP2, BRWD3, JMJD1C, CCDC88A, ANKRD36C, CEP97, MBD5, MCTP1, ANKRD36B, POLE, ZNF257, WDR49, UCP1, PRMT1P1, RP11-403D15.1, STK32B,
CEP295NL, H1-1, CENPC, CCP110, ST8SIA6, CEP128, RP11-244H3.4, ZNF207, CD84, DNAJB6, DENND4A, PINLYP, SMG1P1, CCDC144BP, SVOPL, CENPU, MAML3, RP11-43D4.2, RFX3, CHEK1, IGLL3P, RP11-571F15.2, AGO2, CTD-2370N5.3, SETD2,
MMS22L, ATP6V0A2, TCF4, CHD9, TREML2, MSH6, RPS15A, SKA3, WDR17, ATAD2B, CLEC20A, SCML2, HERC1, KLLN, NPAT, PDS5B, POLQ, TGFBRAP1, DMC1, SMG1, DYRK1A, RP11-397P13.6, ZNF730, PDE7A, AC092641.2,
MPHOSPH9, SENP1, MTRNR2L1, NOL8, RP11-1035H13.3, BLM, MARK2P8, JAK3, AIF1, HIPK1, DCAF16, KAT6B, VAV1, HELLS, TET2, USP37, EBF1, ZNF559, CTCF, AFG2A, ARIH1, RP11-557J10.3, VEZF1P1, CLASP1, SENP7
